Gene list: ACS2
Species: Saccharomyces cerevisiae
Database: YeastEnrichr library PPI Hubs BioGRID 2018
Set type: interaction partners of the named gene

Genes (59):
- BFR1 (Bfr1p)
- BRE5 (Bre5p)
- CDC19 (pyruvate kinase CDC19)
- CDC28 (cyclin-dependent serine/threonine-protein kinase CDC28)
- CMR1 (Cmr1p)
- DBP8 (ATP-dependent RNA helicase DBP8)
- DHH1 (DExD/H-box ATP-dependent RNA helicase DHH1)
- DSN1 (MIND complex subunit DSN1)
- EFT1 (elongation factor 2)
- ESP1 (separase)
- GPM1 (phosphoglycerate mutase GPM1)
- HHT1 (histone H3)
- HHT2 (histone H3)
- HRD1 (E3 ubiquitin-protein ligase HRD1)
- HSP104 (chaperone ATPase HSP104)
- HSP60 (chaperone ATPase HSP60)
- HSP82 (Hsp90 family chaperone HSP82)
- LAS1 (rRNA-processing protein LAS1)
- MMS22 (Mms22p)
- OLA1 (Obg-like ATPase)
- PMP1 (proteolipid ATPase)
- PRP6 (U4/U6-U5 snRNP complex subunit PRP6)
- PSA1 (mannose-1-phosphate guanylyltransferase)
- REA1 (AAA family ATPase midasin)
- RHO1 (Rho family GTPase RHO1)
- RNR1 (ribonucleotide-diphosphate reductase subunit RNR1)
- RPB3 (DNA-directed RNA polymerase II core subunit RPB3)
- RPC82 (DNA-directed RNA polymerase III subunit C82)
- RPL10 (60S ribosomal protein uL16 RPL10)
- RPN1 (proteasome regulatory particle base subunit RPN1)
- RPN11 (proteasome regulatory particle lid subunit RPN11)
- RPS0A (40S ribosomal protein uS2 RPS0A)
- RPS3 (40S ribosomal protein uS3 RPS3)
- RPT5 (proteasome regulatory particle base subunit RPT5)
- RVB1 (RuvB family ATP-dependent DNA helicase pontin)
- RVB2 (RuvB family ATP-dependent DNA helicase reptin)
- SAM1 (methionine adenosyltransferase SAM1)
- SAM2 (methionine adenosyltransferase SAM2)
- SBP1 (Sbp1p)
- SEC27 (coatomer subunit beta')
- SHM2 (glycine hydroxymethyltransferase SHM2)
- SNP1 (U1 snRNP complex subunit SNP1)
- SPB4 (ATP-dependent RNA helicase SPB4)
- SSA1 (Hsp70 family ATPase SSA1)
- SSB1 (Hsp70 family ATPase SSB1)
- SSB2 (Hsp70 family ATPase SSB2)
- SSE1 (adenyl-nucleotide exchange factor SSE1)
- SUI1 (translation initiation factor eIF1)
- TEF1 (translation elongation factor EF-1 alpha)
- TKL1 (transketolase TKL1)
- TUB1 (alpha-tubulin TUB1)
- TUB3 (alpha-tubulin TUB3)
- UBC
- UBP10 (ubiquitin-specific protease UBP10)
- UBP3 (mRNA-binding ubiquitin-specific protease UBP3)
- UBP8 (ubiquitin-specific protease UBP8)
- ULP1 (SUMO protease ULP1)
- VAM6 (Vam6p)
- YEF3 (translation elongation factor EF-3)
